Disease: autosomal dominant intellectual developmental disorder 50
Species: Danio rerio
Database: Alliance of Genome Resources disease annotations
Description: An autosomal dominant intellectual developmental disorder that has material basis in heterozygous mutation in the NAA15 gene on chromosome 4q31.
Identifier: DOID:0080233
Synonyms: autosomal dominant intellectual developmental disorder-50 with behavioral abnormalities; autosomal dominant mental retardation 50; INTELLECTUAL DISABILITY, AUTOSOMAL DOMINANT 50; MRD50; NAA15-RELATED DISORDER
Parent terms: is a autosomal dominant intellectual developmental disorder
Evidence codes: IEA electronic annotation

Associated genes (2):
- naa15a (N-alpha-acetyltransferase 15, NatA auxiliary subunit a): implicated via orthology, IEA based on NAA15 (Hsa)
- naa15b (N-alpha-acetyltransferase 15, NatA auxiliary subunit b): implicated via orthology, IEA based on NAA15 (Hsa)
